# lipoprotein(a)

Organism: Homo sapiens
Source: Harmonizome dataset GAD Gene-Disease Associations
Set type: disease
Association: gene-disease associations curated from genetic association studies
Measurement: genetic association by data aggregation from genome-wide association and other genetic association studies

disease cluster belonging to disease group metabolic (Genetic Association Database)

Genes (21):
PACRG, PRKN, IGF2R, EZR, IRS1, PLG, CPNE4, ZNF286B, TIAM2, SYTL3, AGPAT4, RGS17, STYK1, ZDHHC14, TULP4, LPA, SYNE1, NOX3, CPNE8, PRKG1, ARID1B
